dosage compensation complex
Caenorhabditis elegans, Gene Ontology annotations

A protein or protein-RNA complex that localizes to one or more of the sex chromosome(s), where it acts to normalize transcription between different sexes.

Identifier: GO:0046536
Parent terms: is a nuclear protein-containing complex; part of chromatin; part of sex chromosome
Aspect: cellular component
Evidence codes: IPI physical interaction

Genes annotated directly (5):
- capg-1 (Condensin complex subunit capg-1): part of, IPI PMID:19119011; IPI with dpy-27 PMID:19188444
- dpy-28 (Condensin complex subunit 1): part of, IPI with dpy-26, dpy-27, mix-1 PMID:18198337; IPI PMID:19119011
- mix-1 (Mitotic chromosome and X-chromosome-associated protein mix-1): part of, IPI with dpy-26, dpy-27, dpy-28 PMID:18198337; IPI PMID:19119011
- dpy-26 (Condensin complex subunit dpy-26): part of, IPI with dpy-27, dpy-28, mix-1 PMID:18198337; IPI PMID:19119011
- dpy-27 (Chromosome condensation protein dpy-27): part of, IPI with dpy-26, dpy-28, mix-1 PMID:18198337; IPI PMID:19119011
